neuropeptide Y receptor binding
Bos taurus, Gene Ontology annotations

Binding to a neuropeptide Y receptor.

Identifier: GO:0031841
Synonyms: NPY receptor binding
Parent terms: is a neuropeptide receptor binding
Aspect: molecular function
Evidence codes: IBA biological aspect of ancestor

Genes annotated directly: enables, IBA (4):
- NPY (neuropeptide Y)
- PPY (pancreatic polypeptide)
- PYY (peptide YY)
- PYY2 (seminalplasmin)
